# ventricular zone neuroblast division

Organism: Macaca mulatta
Source: Gene Ontology annotations
Aspect: biological process
Evidence codes: IBA biological aspect of ancestor

The proliferation of neuroblasts in the ventricular zone of the cerebral cortex. The neuronal progenitors of these cells will migrate radially.

Genes annotated directly (1):
- DCT (dopachrome tautomerase): involved in, IBA

Identifier: GO:0021847
Synonyms: neuroblast division in ventricular zone
Parent terms: is a forebrain ventricular zone progenitor cell division; is a forebrain neuroblast division
